Factor: ph-d (polyhomeotic distal)
Species: Drosophila melanogaster
Database: ChIP-Atlas target genes
Method: ChIP-seq peaks within 1 kb of the transcription start site, averaged over public experiments; at most 1,000 genes are listed

Genes ranked by mean peak score (1000):
ORY, lbe, Dfd, cad, grn, opa, unc-4, eyg, cnc, oc, Vsx2, vg, ap, otp, Vsx1, abd-A, Ptx1, caup, C15, lbl, Doc2, Hsp70Ba, tup, H15, D,
sob, Der-1, exex, ems, trh, nub, noc, pnr, Dll, elB, Sox21b, Gsc, shot, wg, slp1, mid, toy, btd, E5, Doc3, L, Dr, B-H1, lab, inv,
tey, srp, Lim1, en, gsb, cpo, CG13917, bi, CG1146, Doc1, TER94, CG11629, pdm3, vvl, Awh, so, Optix, Pde8, GstE12, KP78b, KP78a, unpg, Glyp, dve, svp,
unc-5, Abd-B, SoxN, wit, bs, ush, Sp1, mura, disco, ss, eya, mab-21, peb, Jupiter, bab2, corto, B-H2, bun, retn, fd96Cb, Naprt, dar1, Ntan1, RpL7-like, JhI-21,
CG34164, apt, jbug, al, Cad86C, Eip74EF, Poxm, HGTX, Scr, Ten-m, yuri, knrl, Reg-5, sr, scro, IP3K1, ey, odd, tin, tutl, esg, CG13506, tal-AA, tal-3A, tal-2A,
tal-1A, ara, tsh, Hsp70Bc, ps, tkv, Nadk1a, tio, sens-2, kn, CG31522, Rac2, ftz-f1, disco-r, mirr, fng, Su(z)2, Trf2, Psc, dome, Ubqn, FER, comm, bark, Hsp70Bbb,
rib, salr, Cad96Ca, CG13654, aralar1, pnt, sc, dac, ome, omd, flfl, a, mthl5, drm, CG12581, shn, dsx, CG12290, osa, sbb, scyl, Tom, MYPT-75D, sd, ptc,
Mob2, CG9932, tai, geko, CG3961, Dscam1, Mrp4, caps, Hr3, CG12730, dnr1, Nost, fz, CG13891, fkh, eIF1A, Vps39, Ziz, dnc, 18w, erm, CG7231, pum, wrd, Dys,
Drgx, gsb-n, Snoo, CG3939, CG1806, glob1, lz, CG42673, scb, jing, pb, CG46321, CG43051, CrebA, Spn42Da, CG7884, ctrip, zormin, c11.1, Hsp70Bb, Gpdh1, stv, msi, Poxn, CG14830,
TfAP-2, wor, Hdc, Pgk, Bacc, olf413, gem, CG13300, CG14253, Sox102F, Sfp26Ad, Best1, salm, CG11883, Ser, CG6287, ttk, InR, Lac, RnpS1, Eip78C, Con, Sod3, E23, for,
rhea, Glut1, ck, slp2, hth, sima, CG46319, Rho1, CG4267, eve, sv, Rgl, Shrm, fd102C, cic, CG31559, Toll-7, kni, Ten-a, Adk3, Gadd45, Ubx, mor, Hel89B, Hr39,
CG31626, grp, skd, zfh2, lola, danr, rpr, trbl, fray, Glut4EF, hng3, Hsp110, mlt, Gdap2, in, Toll-9, Thor, tmod, zfh1, M7BP, Bx, Tlk, mtTFB1, Ccdc56, CG11658,
CG10492, wnd, Lpin, dan, Pdk1, Samuel, mub, RhoL, Pif1B, Pif1A, tara, PGRP-LE, mam, CG34398, Fmr1, kay, jim, Cph, twi, ktub, HDAC6, CG9114, Fatp3, CG30089, CG6006,
CG43366, upd2, CG32532, Msp300, rdx, CG13252, jvl, Ssdp, CG7985, Atg1, Cyt-c-d, CG31808, mtd, Mettl3, KrT95D, vn, CG5151, Moe, nebu, CG10936, D19B, CG43293, btsz, CG4496, croc,
nero, CG1910, MP1, Tsp42Ef, smp-30, CG13476, pk, CG12828, Rubicon, Tollo, CG1090, sqz, Hnf4, bbg, CG17786, CG4733, CG14223, Elp6, Dic1, AdamTS-A, hh, Ugt302C1, spri, CG6656, Zasp52,
tfc, smid, SMSr, rau, ds, CG10660, CG7694, Pka-R2, Tret1-1, sesB, Rtnl1, Traf4, Tet, Dsp1, CG9921, Pdp1, CG5953, mas, sqd, CG11085, bap, CG32264, par-1, CG17698, pdm2,
CG12128, trn, dpr18, CG12395, CG14257, blot, fz4, melt, CG42674, puc, gro, trx, Ptp99A, nyo, Larp4B, CG4766, jar, sca, CG10365, grh, Kank, mts, Rack1, Hers, Src42A,
CG9171, E(spl)m3-HLH, klu, Akap200, Svil, PH4alphaEFB, mei-W68, capu, SNF4Agamma, Cnx14D, rn, CG42747, cher, OdsH, shep, cindr, chrb, CG1907, CG8034, Ppcs, sm, Gdh, emc, eIF3l, Nrx-IV,
fus, dlg1, Syn, CG12814, Rfx, Rala, CG46388, Gp150, Mbs, Hmx, Sema5c, CG4259, nrv1, bnl, Dgk, dpp, Chc, mwh, LysB, comm2, fz2, sgg, GstS1, CG33453, imd,
Dp1, Vha16-1, Men, Tm1, fj, brk, CG11498, CG9095, Pvf1, CG17544, tna, mld, Ip6k, MFS10, byn, ph-d, GEFmeso, CG42697, CG13907, neur, larp, gcm, cu, Alh, E(spl)m7-HLH,
CG5973, CG46398, Sfxn1-3, Pkn, nolo, CG46385, dlt, alpha-Spec, Cdc37, rols, Pp2B-14D, Oatp74D, CG14450, CG11367, Tep2, CG8160, by, eIF4E1, Sema1a, Nt5b, Gyc76C, CG42637, CG31121, CG11069, foxo,
CG3164, bchs, Mmp2, Rab35, crb, Grip, Ppa, Pcif1, CG8192, CG31038, CG32369, ham, dally, heix, CG17328, Eip75B, miple2, CG42748, CG9547, Phs, prd, CG17121, HmgD, Fkbp14, CG46395,
trol, tapas, Pino, CG14502, sas, soti, CG14855, ro, T48, cora, CG10211, Sam-S, Edg84A, sns, fs(1)h, CrebB, pxb, 14-3-3zeta, Ptp10D, Kr, Indy, Cdc14, tacc, fru, blo,
ec, Fit1, CG14995, mRpS26, CG13698, whd, raw, Reph, hbn, qsm, alpha-Est10, CG11034, CG4374, CG17834, mgl, Mnt, CG6333, CG45218, CG43658, Gpo1, Btk, coro, gcm2, Hsp70Ab, Hsp70Aa,
mspo, raskol, Hr4, Plp, orion, ZnT41F, para, Spn42De, Eip63E, CG6424, CG46315, psq, Syp, mei-P26, Gyg, l(1)G0469, Prp16, CG2765, pic, Treh, CG7966, chinmo, CG31743, mys, CG12768,
RhoGAP18B, Sb, dikar, CG32645, Mef2, CG8420, Spn27A, CG34310, Scsalpha2, Fer2LCH, ckd, mol, Moca-cyp, Gfat2, CG11145, mrj, Tsp96F, Egfr, CstF64, CG31224, ct, PKD, Bcat, numb, Irk1,
Ddr, exp, LanB2, bsf, Ntf-2r, LpR2, lbm, CG43341, Blimp-1, NetA, wech, Vha68-2, CG33144, CG31145, RanBPM, Iyd, CG46439, CG46310, CG33947, CG5910, Or88a, CG12402, Fer1HCH, ITP, Trl,
Gycalpha99B, CG7582, CG42741, ckn, cno, wbl, Parg, CycE, CHES-1-like, REPTOR, ogre, Bicra, Or71a, CG2747, fd59A, wun, dock, CG3862, NFAT, CG33679, Imp, Rift, His4:CG33909, His4:CG33905, His4:CG33903,
His4:CG33901, His4:CG33889, His4:CG33887, His4:CG33885, His4:CG33883, His4:CG31611, His3:CG33866, His3:CG33863, His3:CG33860, His3:CG33857, His3:CG33854, His3:CG33851, His3:CG33848, His3:CG33845, His3:CG33842, His3:CG33839, His3:CG33836, His3:CG33833, His3:CG33815, His3:CG33812, His3:CG33809, His3:CG33806, His3:CG33803, His3:CG31613, CG7841,
CG4612, Brca2, eg, lilli, NTPase, CG7408, sty, fog, step, Inx2, bip1, rtv, Dlic, dco, Myc, edl, lace, Inx3, Pax, Dbx, aru, ben, EcR, wdb, D2hgdh,
CG43980, rgn, kdn, RapGAP1, CG32486, wde, Lam, Hel25E, Rcd2, sdk, CG1998, LanA, Cka, FASN1, UbcE2H, CG30278, nab, RhoGEF64C, ato, Xrp1, tei, Hex-A, Trp1, Chsy, brat,
Cht2, CG8001, put, Galphao, CG12895, kirre, egr, grnd, CG10283, dpr16, kek1, Gfat1, l(3)neo38, Tmhs, Aprt, CG46467, CG42709, Sirt1, DnaJ-H, dpy, RpL18A, MESR4, Vha44, Lmx1a, Hmgs,
dpn, CG12708, bol, CG2641, galectin, CG34347, run, CG31523, knk, LpR1, ago, Myo10A, Cyp9c1, CG3638, CG18507, vib, sprt, CG31140, ko, Atpalpha, CG6040, px, ced-6, CG3764, chic,
GluProRS, Myd88, Lmpt, dnt, PAN3, stwl, CG3919, Nplp1, boi, Ufd1, NaPi-III, mtgo, CG31612, CG8677, CG12964, mrt, wdp, JYalpha, bves, Stt3A, Mco1, CG5191, cana, CG43333, CG18577,
D19A, CG7386, pico, CG31729, Trx2, aop, Ets98B, cwo, vnd, mamo, His3:CG33830, His3:CG33827, His3:CG33824, His3:CG33821, His3:CG33818, CG10657, ph-p, CG13875, Mekk1, esn, kibra, Fhos, CG15236, tou, Hsp22,
CG4456, repo, Spn43Aa, GstD1, mars, drk, Dora, neo, CG7829, Np, CG14132, tbrd-3, br, Dad, CG10005, Skel, CG5644, Tep3, CG9399, snu, fbp, hkb, ATP8A, mbl, how,
SppL, Cyp6v1, rost, lawc, CG3655, Nup205, slgA, Ilp8, red, bru2, CG9003, vri, alpha-Man-Ia, dbr, spi, Uba1, Pvf2, alpha-Man-IIb, ATP8B, bin, CG13085, Alp12, CG2865, CG32115, H2.0,
CG13996, Dhit, ovo, beta-Man, Sdc, Atxn7, glec, CG8036, CG5946, scramb1, Drat, CG8173, CG10055, Tsp42Ej, CG33914, Sesn, Gdi, CG46429, babos, EndoU, Chpf, CG3788, Rbp9, PolE1, FBXO11,
Rx, Rga, Atu, Ptpmeg2, AGO1, CG13676, Cad74A, CG42507, hdly, Lim3, N, ACC, Dh44-R2, mip40, Tab2, CG11791, CG46339, smal, lap, sgl, Pfrx, CG4467, DCP2, ft, Rtca,
CG4199, plum, hid, Rbfox1, CG6163, Eip93F, Orct2, Gbs-70E, RpL10Ab, dsx-c73A, tud, ac, siz, dl, CG42524, Sara, scrib, CG33120, Targ2, Targ1, CG17321, CG10512, C1GalTA, CG44838, CG17124
